Organism: Homo sapiens
Source: DSigDB
Evidence: text mining of abstracts

Genes named with it (5):
- TUBE1 (tubulin epsilon 1): PMID 22209376, 23337758, 24980947, 21565970, 24066277, 23832735
- GCK (glucokinase): PMID 20481655, 24725337, 23321508, 23904851, 21623331, 22257100
- AKR1B1 (aldo-keto reductase family 1 member B): PMID 21668040, 21680542, 22229405, 23440553, 25057303, 22738151
- CDT1 (chromatin licensing and DNA replication factor 1): PMID 24250198, 21695098, 24883107, 21448449, 21448449, 23832735
- TRPM2 (transient receptor potential cation channel subfamily M member 2): PMID 22209376, 21734586, 22621691, 23836992, 23506965, 22672122

Compound: CABAZITAXEL
